Thymic Carcinoid Tumor
Homo sapiens, DisGeNET, all sources

UMLS: C1336746
Class: Neoplastic Process

Score below 0.1, mostly text-mined (8):
POMC, MEN1, CD70, GHRH, GHSR, PAK3, GHS, SMUG1
